Gene list: Thrombin signaling through protease-activated receptors
Species: Homo sapiens
Database: Enrichr library BioPlanet 2019
Set type: genes taking part in a curated pathway
Resource: https://tripod.nih.gov/bioplanet/

Genes (53):
ADCY1 ARFGEF1 ARFGEF2 ARHGEF1 ARRB1 ARRB2 CYTH1 CYTH2 CYTH3 CYTH4 F2 F2R F2RL2 F2RL3 GBF1 GNA11 GNA12 GNA13 GNA14 GNA15 GNAI1 GNAQ GNB1 GNB2 GNB3
GNB4 GNB5 GNG10 GNG11 GNG12 GNG13 GNG2 GNG3 GNG4 GNG5 GNG7 GNG8 GNGT1 GNGT2 MAP3K7 MAPK1 MAPK3 PIK3CA PIK3CG PIK3R1 PLCB1 PPP1R12B PRKCA PRKCB PTK2B
RHOA ROCK1 SRC
